Contracture of joint
Homo sapiens, DisGeNET, all sources

UMLS: C0009918
Class: Anatomical Abnormality

Score 0.3 or more (1):
TOR1AIP1

Score below 0.1, mostly text-mined (35):
- FKBP10 (FKBP prolyl isomerase 10)
- LMNA (lamin A/C)
- ACLY (ATP citrate lyase)
- ACTB (actin beta)
- ARSB (arylsulfatase B)
- COL6A2 (collagen type VI alpha 2 chain)
- CSH1 (chorionic somatomammotropin hormone 1)
- CSH2 (chorionic somatomammotropin hormone 2)
- ERCC2 (ERCC excision repair 2, TFIIH core complex helicase subunit)
- ERCC6 (ERCC excision repair 6, chromatin remodeling factor)
- GLE1 (GLE1 RNA export mediator)
- HIF1A (hypoxia inducible factor 1 subunit alpha)
- IDS (iduronate 2-sulfatase)
- IDUA (alpha-L-iduronidase)
- IL1A (interleukin 1 alpha)
- IL1B (interleukin 1 beta)
- IL4 (interleukin 4)
- MT-CO2 (mitochondrially encoded cytochrome c oxidase II)
- PIK3CA (phosphatidylinositol-4,5-bisphosphate 3-kinase catalytic subunit alpha)
- PIK3CB (phosphatidylinositol-4,5-bisphosphate 3-kinase catalytic subunit beta)
- PIK3CD (phosphatidylinositol-4,5-bisphosphate 3-kinase catalytic subunit delta)
- PIK3CG (phosphatidylinositol-4,5-bisphosphate 3-kinase catalytic subunit gamma)
- PSMB8 (proteasome 20S subunit beta 8)
- PTGS2 (prostaglandin-endoperoxide synthase 2)
- RPS27 (ribosomal protein S27)
- TAC1 (tachykinin precursor 1)
- TGFB2 (transforming growth factor beta 2)
- TTK (TTK protein kinase)
- TPSD1 (tryptase delta 1)
- B3GAT3 (beta-1,3-glucuronyltransferase 3)
- SETD2 (SET domain containing 2, histone lysine methyltransferase)
- CYP26B1 (cytochrome P450 family 26 subfamily B member 1)
- ANTXR2 (ANTXR cell adhesion molecule 2)
- MPEG1 (macrophage expressed 1)
- MTCO2P12 (MT-CO2 pseudogene 12)
